microRNA set: mRNA Splicing
Species: Homo sapiens
Database: miEAA, miRPathDB Reactome mature

microRNAs (25):
- hsa-miR-615-3p
- hsa-miR-1-3p
- hsa-miR-18a-3p
- hsa-miR-149-5p
- hsa-miR-649
- hsa-miR-3668
- hsa-miR-6744-5p
- hsa-miR-193b-3p
- hsa-miR-361-5p
- hsa-let-7b-5p
- hsa-miR-183-3p
- hsa-miR-450a-5p
- hsa-miR-6831-3p
- hsa-miR-4536-3p
- hsa-miR-376a-2-5p
- hsa-miR-92a-3p
- hsa-miR-378a-3p
- hsa-miR-1296-5p
- hsa-miR-4738-3p
- hsa-miR-484
- hsa-miR-877-5p
- hsa-miR-186-5p
- hsa-miR-3682-3p
- hsa-miR-3115
- hsa-miR-423-3p
